developmental and epileptic encephalopathy 26
Homo sapiens, DISEASES (Jensen lab), knowledge channel; confidence from 1 to 5

A developmental and epileptic encephalopathy characterized by onset in the first years of life of seizures, developmental delay, intellectual disability, poor speech, and behavioral abnormalities that has material basis in heterozygous mutation in the KCNB1 gene on chromosome 20q13.

Identifier: DOID:0080461
Synonyms: DEE26; early infantile epileptic encephalopathy 26; EIEE26; epileptic encephalopathy-26; KCNB1-related disorder
Parent terms: is a early infantile epileptic encephalopathy; is a autosomal dominant disease; is a developmental and epileptic encephalopathy

Genes annotated directly (1):
- KCNB1 (potassium voltage-gated channel subfamily B member 1): confidence 5, MedlinePlus
